Organism: Xenopus tropicalis
Source: Alliance of Genome Resources disease annotations
Evidence codes: IEA electronic annotation

Associated genes (5):
- a2mb (alpha-2-macroglobulin B): marker via orthology, IEA based on A2m (Rno)
- carm1 (coactivator associated arginine methyltransferase 1): marker via orthology, IEA based on Carm1 (Rno)
- hnf1a (HNF1 homeobox A): implicated via orthology, IEA based on HNF1A (Hsa), Hnf1a (Rno); IEA based on HNF1A (Hsa)
- kras (KRAS proto-oncogene, GTPase): implicated via orthology, IEA based on Kras (Rno)
- ptpn11 (protein tyrosine phosphatase, non-receptor type 11): implicated via orthology, IEA based on Ptpn11 (Mmu)

Disease: hepatocellular adenoma
A liver benign neoplasm that is located in liver cells and that is composed_of epithelial tissue in which tumor cells form glands or glandlike structures.
Identifier: DOID:0050868
Synonyms: Benign Hepatoma; benign hepatomas; hepatocellular adenomas; liver cell adenoma; liver cell adenomas
Parent terms: is a adenoma; is a liver benign neoplasm
Child terms with annotated genes: familial hepatic adenoma (1)
